Organism: Homo sapiens
Source: Enrichr library Enrichr Users Contributed Lists 2020
Set type: gene lists contributed by users
Resource: https://maayanlab.cloud/Enrichr

Genes (14):
FOXN4, ACSL6, GPR35, CHRDL2, SPRR1B, PGC, GPRC5D, ZIC5, ZRANB3, POU5F1B, CHD6, PPIF, SEZ6, POU5F1

Gene list: P-8Gy-12H P-2Gy-3H, dataset: 9txg5
